spinocerebellar ataxia 38
Homo sapiens, Alliance of Genome Resources disease annotations

An autosomal dominant cerebellar ataxia that is characterized by slowly progressive ataxia and nystagmus, presenting in mid-adulthood, and has material basis in mutation to the ELOVL5 gene.

Identifier: DOID:0050985
Synonyms: ELOVL5-RELATED CONDITION; SCA38; spinocerebellar ataxia type 38
Parent terms: is a autosomal dominant cerebellar ataxia
Evidence codes: IAGP association of genotype and phenotype

Associated genes (1):
- ELOVL5 (ELOVL fatty acid elongase 5): implicated, IAGP
